Organism: Danio rerio
Source: Alliance of Genome Resources curated wild-type expression
Aspect: zebrafish anatomy

Genes expressed here (28):
- cyp17a2 (cytochrome P450, family 17, subfamily A, polypeptide 2): (Adult, RNA in situ) PMID:29486070
- hdc (histidine decarboxylase): (Larval:Protruding-mouth, RNA in situ) PMID:32581684; (Adult, RNA in situ) PMID:9875358
- wnt16 (wingless-type MMTV integration site family, member 16): (Hatching:Long-pec, RNA in situ) PMID:26713625; (Larval:Protruding-mouth, RNA in situ) PMID:26713625
- hsd3b2 (hydroxy-delta-5-steroid dehydrogenase, 3 beta- and steroid delta-isomerase 2): (Adult, RNA in situ) PMID:29486070
- atxn7 (ataxin 7): (Adult, RNA in situ) PMID:23226359
- fdx1b (ferredoxin 1b): (Adult, RNA in situ) PMID:29486070
- her15.2 (hairy and enhancer of split-related 15, tandem duplicate 2): (Adult, RNA in situ) PMID:21452233
- etv5b (ETS variant transcription factor 5b): (Hatching:Pec-fin, RNA in situ) PMID:31036752; (Pharyngula:Prim-25, RNA in situ) PMID:31036752
- lef1 (lymphoid enhancer binding factor 1): (Hatching:Long-pec, RNA in situ) PMID:32581684
- slc18a2 (solute carrier family 18 member 2): (Larval:Protruding-mouth, RNA in situ) PMID:32581684
- cyp11a1.2 (cytochrome P450 family 11 subfamily A member 1, tandem duplicate 2): (Adult, RNA in situ) PMID:29486070
- cyp11c1 (cytochrome P450, family 11, subfamily C, polypeptide 1): (Adult, RNA in situ) PMID:29486070
- sox3 (SRY-box transcription factor 3): (Juvenile:Days 30-44, immunohistochemistry) PMID:22975330
- cyp11a1.1 (cytochrome P450 family 11 subfamily A member 1, tandem duplicate 1): (Adult, RNA in situ) PMID:29486070
- dusp6 (dual specificity phosphatase 6): (Pharyngula:Prim-25, RNA in situ) PMID:31036752; (Hatching:Pec-fin, RNA in situ) PMID:31036752
- pgr (progesterone receptor): (Adult, immunohistochemistry) PMID:22140581
- hes4 (hes family bHLH transcription factor 4): (Adult, RNA in situ) PMID:21452233
- fdx1 (ferredoxin 1): (Adult, RNA in situ) PMID:29486070
- wnt11 (wingless-type MMTV integration site family, member 11): (Larval:Protruding-mouth, RNA in situ) PMID:26713625; (Hatching:Long-pec, RNA in situ) PMID:26713625
- cyp17a1 (cytochrome P450 family 17 subfamily A member 1): (Adult, RNA in situ) PMID:29486070
- hsd3b1 (hydroxy-delta-5-steroid dehydrogenase, 3 beta- and steroid delta-isomerase 1): (Adult, RNA in situ) PMID:29486070
- wnt8b (wingless-type MMTV integration site family, member 8b): (Hatching:Long-pec, RNA in situ) PMID:26713625; (Larval:Protruding-mouth, RNA in situ) PMID:26713625
- hrh3 (histamine receptor H3): (Adult, RNA in situ) PMID:32743878
- nts (neurotensin): (Larval:Protruding-mouth, RNA in situ) PMID:32581684
- nos1 (nitric oxide synthase 1 (neuronal)): (Larval:Protruding-mouth, RNA in situ) PMID:32581684
- cyp21a2 (cytochrome P450 family 21 subfamily A member 2): (Adult, RNA in situ) PMID:29486070
- fezf2 (FEZ family zinc finger 2): (Hatching:Long-pec, RNA in situ) PMID:32581684
- ascl1b (achaete-scute family bHLH transcription factor 1b): (Adult, RNA in situ) PMID:21452233

Structure: posterior recess
Posterior protrusion of the third ventricle.
Identifier: ZFA:0005338
Synonyms: posterior recess of diencephalic ventricle; recessus posterior 
Parent terms: is a anatomical entity; is a anatomical space; part of third ventricle
